microRNA set: negative regulation of inflammatory response to antigenic stimulus (GO:0002862)
Species: Mus musculus
Database: miEAA, GO Annotations mature

microRNAs (2):
- mmu-miR-200b-3p
- mmu-miR-487b-3p
